Organism: Homo sapiens
Source: miEAA, miRTarBase mature

microRNAs (6):
- hsa-miR-24-3p
- hsa-miR-373-3p
- hsa-miR-132-3p
- hsa-miR-92a-3p
- hsa-miR-10a-5p
- hsa-miR-10b-5p

microRNA set: NIPSNAP2
